prolidase deficiency
Xenopus laevis, Alliance of Genome Resources disease annotations

An amino acid metabolic disorder characterized by massive imidodipeptiduria, chronic and slowly healing ulcerations, recurrent infections, dysmorphic facial features, variable cognitive impairment, splenomegaly, and lack of or reduced prolidase activity that has material basis in homozygous or compound heterozygous mutation in the PEPD gene on chromosome 19q13.11.

Identifier: DOID:0111540
Synonyms: hyperimidodipeptiduria; hyperimidodipeptidurias; imidodipeptidase deficiency; peptidase deficiency; prolidase deficiencies
Parent terms: is a autosomal recessive disease; is a Skin Abnormalities; is a Genetic Skin Diseases; is a Multiple Abnormalities; is a amino acid metabolic disorder
Evidence codes: IEA electronic annotation

Associated genes (2):
- pepd.L (peptidase D L homeolog): implicated via orthology, IEA based on PEPD (Hsa)
- pepd.S (peptidase D S homeolog): implicated via orthology, IEA based on PEPD (Hsa)
